# abnormal shoulder joint morphology

Organism: Mus musculus
Source: Mouse Genome Informatics, Mammalian Phenotype annotations of single-gene genotypes

any structural anomaly of the joint that is formed by the union of the humerus, the scapula (or shoulder blade), and the clavicle (or collarbone)

Genes whose perturbation gives this phenotype (1):
- Gsc (goosecoid homeobox): Gsc<tm1Pgr>/Gsc<tm1Pgr> PMID:9533949

Identifier: MP:0030816
Parent terms: is a abnormal forelimb joint morphology
